Organism: Homo sapiens
Source: Enrichr library BioPlex 2017
Set type: proteins that physically interact with the named protein or belong to its complex
Resource: http://bioplex.hms.harvard.edu/

Genes (15):
CCT3 CCT5 CCT4 CLUH CCT2 THOC1 THOC2 THOC6 APPBP2 KLHDC9 CCT6B CCT6A THOC7 THOC5 TCP1

Set: THOC3
